# familial Mediterranean fever

Organism: Homo sapiens
Source: DISEASES (Jensen lab), knowledge channel; confidence from 1 to 5

An autoinflammatory disease characterized by recurrent episodes of fever and acute inflammation of the membranes lining the abdomen, joints and lungs; that has material basis in mutations in the MEFV gene, which encodes the protein pyrin.

Genes annotated directly (3):
- MEFV (MEFV innate immunity regulator, pyrin): confidence 5, MedlinePlus
- SAA1 (serum amyloid A1): confidence 4, AmyCo | confidence 5, MedlinePlus
- SAA2 (serum amyloid A2): confidence 4, AmyCo

Identifier: DOID:2987
Synonyms: benign paroxysmal peritonitis; Familial Paroxysmal Polyserositis; FAMILIAL PERIODIC FEVER; FMF; Periodic Disease; periodic diseases
Parent terms: is a autosomal genetic disease; is a Hereditary Autoinflammatory Diseases
